Organism: Homo sapiens
Source: TISSUES (Jensen lab), knowledge channel; confidence from 1 to 5
Aspect: BrendaTissueOBO

Genes annotated directly: confidence 4, UniProtKB-RC (6):
- CHD9 (chromodomain helicase DNA binding protein 9)
- MYL12B (myosin light chain 12B)
- NICN1 (nicolin 1, tubulin polyglutamylase complex subunit)
- ARHGAP44 (Rho GTPase activating protein 44)
- ZNG1A (Zn regulated GTPase metalloprotein activator 1A)
- CCDC136 (coiled-coil domain containing 136)

Term: nasopharyngeal carcinoma cell
A cell of a disease in which cancer (malignant) cells are found in the tissues of the nasopharynx.
Identifier: BTO:0000192
Parent terms: is a carcinoma cell
